# autosomal recessive nonsyndromic deafness 26

Organism: Danio rerio
Source: Alliance of Genome Resources disease annotations
Evidence codes: IEA electronic annotation

An autosomal recessive nonsyndromic deafness that has material basis in homozygous mutation in the GAB1 gene on chromosome 4q31.

Associated genes (1):
- gab1 (GRB2 associated binding protein 1): implicated via orthology, IEA based on GAB1 (Hsa)

Identifier: DOID:0110484
Synonyms: autosomal recessive deafness 26; AUTOSOMAL RECESSIVE NONSYNDROMIC HEARING LOSS 26; DFNB26
Parent terms: is a autosomal recessive nonsyndromic deafness
